# WAY-297581

Organism: Homo sapiens
Source: Probes & Drugs

Targets (6):
- AMPC: biochemical pActivity 5.5
- NPC1 (NPC intracellular cholesterol transporter 1): biochemical pActivity 5.5
- POLB (DNA polymerase beta): biochemical pActivity 4.3
- RAB9A (RAB9A, member RAS oncogene family): biochemical pActivity 5.55
- RORC (RAR related orphan receptor C): biochemical pActivity 5.2
- SMN1 (survival of motor neuron 1, telomeric): biochemical pActivity 4.95
